# CSTF3 (cleavage stimulation factor subunit 3)

Organism: Homo sapiens
Source: TransmiR v3, ChIP-seq

Level 1: binding at a predicted promoter (6):
hsa-mir-5188, hsa-mir-10396a, hsa-mir-3648-2, hsa-mir-6724-2, hsa-mir-12136, hsa-mir-6724-3

Level 2: binding at a promoter supported by high-throughput data (6):
- hsa-mir-937
- hsa-mir-1539
- hsa-mir-6719
- hsa-mir-3192
- hsa-mir-4485
- hsa-mir-637
